Reh
Homo sapiens, Enrichr library DepMap CRISPR GeneDependency CellLines 2023

Set type: genes whose CRISPR knockout reduces the fitness of a cancer cell line
Resource: https://depmap.org/

Genes (494):
AARS2, ABHD11, ABHD17A, ACSL3, ACSL4, ADAT3, ADIPOR2, ADSS2, AGPAT3, AIFM1, AK2, AKR1B15, ALAD, ALAS1, AMBRA1, ANKH, ANKRD49, ARF1, ARID4A, ARPC2, ASH2L, ATAD3A, ATAD5, ATIC, ATP1B3,
ATP23, ATP5ME, ATP5MG, ATP6V0A2, ATXN10, AURKAIP1, BARD1, BCAN, BCL2, BCS1L, BET1, BIRC2, BLTP2, BNIP3, C18ORF21, C1QBP, C9orf78, CAB39, CAD, CARM1, CBFB, CCDC12, CCDC142, CCDC22, CCDC47,
CCDC93, CCND3, CCNF, CDC42SE1, CDIN1, CDK6, CDS2, CEP55, CEP85, CEPT1, CHD8, CHTF18, CIAO2A, CIT, CLPB, CMC1, CMIP, CNIH4, COA5, COA7, COASY, COG4, COMMD3, COMMD8, COQ2,
COX4I1, COX5B, COX6B1, COX6C, COXFA4, CPOX, CREBBP, CROCC, CS, CSDE1, CTAGE9, CTC1, CTDNEP1, CTRB2, CUL2, CWC25, CXCL2, CYB561A3, CYFIP1, DCAF15, DCP2, DCPS, DCTN1, DHODH, DHX35,
DICER1, DIDO1, DLD, DLST, DNAJB11, DNAJB12, DNLZ, DOLK, DOT1L, DPH1, DPH6, DPY30, DROSHA, DSCC1, EBF1, EED, EEFSEC, EIF3K, EIF5AL1, EIF5B, ELOF1, EMC2, EMC4, EMC6, ENO1,
EP300, EPC2, ERCC4, ERG, ESCO2, EXOC2, EXOC7, EXOC8, FAAP100, FADS2, FAM50A, FANCD2, FANCI, FAR1, FARS2, FBXO7, FDX1, FH, FIS1, FLCN, FPGS, FURIN, G6PD, GALP, GART,
GCLC, GCSH, GFM1, GJA3, GLRX5, GOLGA6D, GOLGA6L6, GOLGA8N, GOLGA8R, GOLT1B, GON4L, GTPBP8, GUCA2A, H2AC7, H2AC8, H2BC14, H2BC3, H3C11, HCCS, HCN2, HEATR3, HMBS, HNRNPA1, HNRNPA1L2, HOXD12,
HSD17B10, HSP90AB1, ICE2, ID3, IKZF1, IMMT, IMPDH2, INTS15, IP6K1, IPPK, IRS2, ISCA1, ITPK1, JAZF1, KATNB1, KCTD5, KDM8, KDSR, KEAP1, KIF14, KMT2D, KRT33A, KRTAP10-1, KRTAP10-11, KRTAP10-9,
KRTAP4-5, KRTAP4-9, KRTAP5-1, KRTAP5-10, KRTAP5-3, KRTAP9-6, KRTAP9-8, LAGE3, LAMTOR1, LARS2, LCE1B, LCE3C, LDB1, LDLR, LIAS, LIG1, LIPT1, LPCAT1, MANF, MAPKAP1, MARCHF5, MARCHF6, MBNL1, MBTD1, MBTPS2,
MCPH1, MDH2, MDM2, MDM4, MEAF6, MED10, MED7, MEF2C, METTL1, MGAT1, MICOS10, MICOS13, MIOS, MMGT1, MPHOSPH6, MRE11, MRPL11, MRPL12, MRPL15, MRPL20, MRPL23, MRPL24, MRPL28, MRPL42, MRPL47,
MRPL51, MRPL52, MRPL58, MRPS17, MRPS2, MRPS25, MRPS26, MRPS27, MRPS30, MRPS33, MRPS35, MRPS6, MTA2, MTF1, MTHFD1, MTIF2, MTRF1L, MXRA7, MYB, MYBL2, MZF1, NACA2, NAMPT, NDE1, NDUFS7,
NFKBIE, NFRKB, NFYA, NIPBL, NMNAT1, NPRL2, NSMCE1, NSMCE2, NSUN4, NUDT16L1, NUP35, NUP37, NXT1, OR10A4, OR10H1, OR10H2, OR2M7, OR2T8, OR5L2, ORC2, OTUB1, OXSM, PALB2, PARS2, PAX5,
PAXIP1, PCYT2, PDSS1, PEDS1, PEX13, PEX2, PEX3, PFAS, PGM3, PI4KB, PIK3CD, PIM3, PMM2, PMVK, PNISR, PNKP, POGZ, POLG, POLR1G, POM121, POT1, POTEF, PPA2, PPCDC, PPCS,
PPM1D, PPM1G, PPP6C, PPY, PRAMEF18, PRAMEF20, PRB2, PRCC, PRKAR1A, PRKRIP1, PRORP, PRPF39, PRR22, PSTK, PTAR1, PTCD1, PTP4A1, QRSL1, RAB10, RAB6A, RAB7A, RAD50, RALGAPB, RANBP1, RARS2,
RBP3, RBSN, REV3L, REXO1, REXO2, RFWD3, RGP1, RGPD4, RHOA, RICTOR, RND1, RNF40, RPIA, RPP25L, RPRD1B, RPUSD4, RTTN, RUNX1, SAP130, SCO2, SDHA, SDHAF2, SDHB, SEL1L, SELENOI,
SEPHS2, SEPSECS, SETDB1, SINHCAF, SKIC2, SLC16A1, SLC1A5, SLC20A1, SLC25A1, SLC25A19, SLC25A26, SLC25A5, SLC25A51, SLC39A10, SLC3A2, SLC4A7, SLC7A5, SLX4, SMARCA4, SMARCC1, SMARCD1, SMIM7, SMR3A, SNRNP48, SPCS1,
SPI1, SPNS1, SSBP1, STAG2, STIP1, STK39, STRIP1, SUZ12, SVBP, TACC3, TAF1D, TAF4, TAFAZZIN, TCEAL9, TEDC1, TEDC2, TEFM, TEN1, TENT4B, TEX44, TGFBRAP1, TIPRL, TKT, TMEM164, TMEM41B,
TMX1, TMX2, TNNT2, TNPO1, TPRKB, TRAF2, TRAPPC2L, TRIM28, TRIM33, TRIP13, TRMT10C, TRMT6, TRMT61A, TRNAU1AP, TSC1, TSEN34, TSFM, TSPYL5, TUBB4B, TUBD1, TUBE1, TUFM, TWNK, TXNRD1, UBE2J2,
UBE2T, UBE2V1, UCN, UMPS, UNC45A, UQCC1, UQCRB, USP17L13, UTP14A, VEZF1, VEZT, VPS16, VPS29, VPS45, VPS52, VPS53, VPS54, WARS2, WASHC3, WASHC4, WDR4, WDR44, WDR59, WDR86, XRCC2,
YEATS2, YME1L1, ZC3H3, ZC3H4, ZDHHC11, ZEB2, ZFC3H1, ZFP36L2, ZFX, ZMIZ1, ZNF143, ZNF468, ZNF479, ZNF486, ZNF680, ZNF710, ZNF91, ZNF98, ZSWIM8
